PE(22:5(4Z,7Z,10Z,13Z,16Z)/22:6(4Z,7Z,10Z,13Z,16Z,19Z))
Homo sapiens, Harmonizome dataset HMDB Metabolites of Enzymes

Link: http://www.hmdb.ca/metabolites/HMDB09639
Set type: metabolite
Association: protein-metabolite associations by manual literature curation
Measurement: association by literature curation

Genes (42):
ABHD4, ATP10A, ATP10B, ATP10D, ATP11A, ATP11B, ATP11C, ATP8A1, ATP8A2, ATP8B1, ATP8B2, ATP8B3, ATP8B4, ATP9A, CEPT1, NAPEPLD, PEBP1, PEBP4, PEMT, PISD, PLA2G10, PLA2G12B, PLA2G1B, PLA2G2D, PLA2G2E,
PLA2G2F, PLA2G3, PLA2G4A, PLA2G4B, PLA2G5, PLA2G6, PLD1, PLD2, PLD3, PLD4, PLSCR1, PLSCR2, PLSCR3, PLSCR4, PLSCR5, PLTP, SELENOI
